microRNA set: TBX3
Species: Homo sapiens
Database: miEAA, NPInter mature

microRNAs (16):
hsa-miR-1226-3p, hsa-miR-1251-5p, hsa-miR-185-3p, hsa-miR-199a-3p, hsa-miR-199b-3p, hsa-miR-2052, hsa-miR-3065-3p, hsa-miR-3120-3p, hsa-miR-3121-3p, hsa-miR-3129-5p, hsa-miR-3163, hsa-miR-4261, hsa-miR-497-3p, hsa-miR-593-3p, hsa-miR-615-3p, hsa-miR-888-3p
